Compound: Dimethyl amiloride
Species: Homo sapiens
Database: DSigDB
Evidence: PubChem bioassay activity

Targets (2):
- TSHR (thyroid stimulating hormone receptor): Potency 25.1189 uM
- CYP1A2 (cytochrome P450 family 1 subfamily A member 2)
